Diencephalon, Embryonic stem cells
Homo sapiens, singleCellBase

Papers: Modeling neural tube development by differentiation of human embryonic stem cells in a microfluidic WNT gradient
Tissue: Embryonic stem cells

Markers, PMID 32451506 (1):
BARHL1
